Phenotype: resistance to chemicals: increased (decane)
Species: Saccharomyces cerevisiae S288C
Database: Saccharomyces Genome Database phenotype annotations
Parent terms: is a resistance to chemicals: increased

Genes whose perturbation gives this phenotype (6):
- PDR10 (ATP-binding cassette multidrug transporter PDR10): overexpression, classical genetics PMID:23523622
- PIR1 (beta-1,3-glucan linked protein): overexpression, classical genetics PMID:23523622
- PRY3 (Pry3p): overexpression, classical genetics PMID:23523622
- SNQ2 (ATP-binding cassette transporter SNQ2): overexpression, classical genetics PMID:23523622
- WSC3 (Wsc3p): overexpression, classical genetics PMID:23523622
- YNL190W (uncharacterized protein): overexpression, classical genetics PMID:23523622
